# histidinemia

Organism: Xenopus laevis
Source: Alliance of Genome Resources disease annotations
Evidence codes: IEA electronic annotation

A histidine metabolism disease characterized by a deficiency of the enzyme histidase.

Associated genes (3):
- hal.2.L (histidine ammonia-lyase, gene 2 L homeolog): implicated via orthology, IEA based on HAL (Hsa)
- hal.2.S (histidine ammonia-lyase, gene 2 S homeolog): implicated via orthology, IEA based on HAL (Hsa)
- hal.L (histidine ammonia-lyase, gene 1 L homeolog): implicated via orthology, IEA based on HAL (Hsa)

Identifier: DOID:0060168
Synonyms: deficiency in histidase; HAL deficiency; HIS DEFICIENCY; Histidase deficiency; histidine ammonia-lyase deficiency; histidinuria
Parent terms: is a histidine metabolism disease
